Organism: Candida albicans SC5314
Source: Gene Ontology annotations
Aspect: molecular function
Evidence codes: IEA electronic annotation

Genes annotated directly (3):
- HDA1 (histone deacetylase): enables, IEA
- HST1 (histone deacetylase): enables, IEA
- RPD31 (histone deacetylase): enables, IEA

GO term: histone H3K14 deacetylase activity, hydrolytic mechanism
Catalysis of the reaction: histone H3 N6-acetyl-L-lysine (position 14) + H2O = histone H3 L-lysine (position 14) + acetate. This reaction represents the removal of an acetyl group from lysine at position 14 of the histone H3 protein.
Identifier: GO:0031078
Synonyms: histone deacetylase activity (H3-K14 specific); histone H3-K14 deacetylase activity
Parent terms: is a histone H3K deacetylase activity; is a histone deacetylase activity, hydrolytic mechanism
